ZNF296 (zinc finger protein 296)
Homo sapiens, ChEA3 tissue library, innate immunity

Content: genes co-expressed with the factor in samples of this tissue

Co-expressed genes (300):
PCDHGA1, PLEKHG7, IGHM, ASS1P1, RP11-216M21.1, CPNE5, IGHJ5, GRAPL, RP4-612C19.2, EVPL, ANGPT2, IGKC, BHMT, NAPSA, FAM182B, IHO1, PPT2, ARL17A, DUX4L17, CTD-2545M3.6, ACOXL, RNF113A, COQ10A, RP11-428G5.7, RPL7P41,
IGHJ3, IGKJ2, AC129492.1, C12orf42, PLG, DYDC1, CD19, MPV17L2, AC004980.9, FANCD2P2, DUX4L46, ACBD4, IGKV3-15, AC004980.8, IGLV1-47, LINC00680, XXBAC-B33L19.15, RP11-1277A3.2, MTND5P9, SPATA21, LRRC18, FTLP10, ZNF571, RP11-2J18.1, ZCCHC9,
ALG1L1P, RP11-173E2.1, BORCS6, RP11-805L22.2, AL138479.3, WDR72, TM4SF18, LRRC56, SYDE2, PRDM9, RP11-159F24.2, SLC30A2, RP11-792A8.3, CTD-3006G17.2, IGKV3OR2-268, FAM185A, ZIK1, GGNBP1, ATP2C2, LDHAL6A, RP11-157F20.1, DENND1C, TNFRSF13B, TMEM256P2, DUX4L26,
LA16C-17H1.3, RP11-280O24.3, CNTNAP5, TRBJ2-7, HMGB1P3, IGHV3-11, AC141272.1, HPR, PSMB8, RNF138P1, TRAV18, RPSAP43, RP11-16E23.4, IGKV3-20, HMGB1P45, CD37, TAS1R3, AP1G2, RP11-403I13.10, RP5-892G5.2, TRABD, AC009945.4, RP11-760D2.12, DUX4L16, ZNF705B,
CTD-2195M18.2, AC016694.2, AC010086.1, RPL31P52, OR1S1, RP11-70K10.2, OR5D14, OR4K17, RP11-562A8.1, MTCO2P3, HMGN2P30, RPS27P22, OR2X1P, OR52M1, CTD-3233P19.7, NDUFB4P8, RP11-526K21.2, SLC25A15P3, HLA-Z, NDUFA5P3, RP11-263C24.3, EVX1, FGD3, RP11-775L16.1, RP11-106D4.3,
NACAP7, CTA-351J1.1, ZNF29P, AC019181.3, CYMP, RP11-188C12.2, NPAS1, RP11-883G10.1, GTF2IP6, POM121L6P, RP11-361M10.3, CLK3P2, KRTAP5-4, RP11-322D14.1, RP11-294O2.1, FMR1NB, FCRL2, CIMIP2C, C6orf58, RP11-777F6.3, KRT8P3, C4BPA, CIAPIN1P, ZDHHC20P4, SPATA31C1,
CH17-264B6.4, AP003068.18, CTA-313A17.2, IGKV3D-11, ATP8A2P3, RP11-49K24.5, AC233755.2, POU5F1P4, P2RX5-TAX1BP3, POM121L14P, IGHV3-48, TRBJ2-2P, TAS2R43, EZR, AC008746.5, GTF2IP2, IGHG1, DMBT1, RP11-430H12.2, FDPSP6, AC006946.12, AC007326.1, RP11-344P13.3, HOXA4, TINAGL1,
DQX1, WNT16, TLR10, ROCK1P1, AOPEP, COA1, CAPN13, TMEM41A, RP11-452D2.2, RP11-364L4.1, UBE3D, RP11-723O4.3, LRRC14B, NRIP2, TENT5C, ALOX12P2, AP4M1, RP11-648O15.1, RHOQP1, IGKV2-29, ZBTB24, CTF1, AC016712.1, MYPN, CFTR,
RP11-532F6.2, RP11-23J18.1, AC009413.2, POLR3K, RP11-351I24.3, RP11-58E21.1, LCN8, CDH9, GEMIN7, FBXO7, IGHV2-70, DDX49, CCDC198, RPL21P7, ZNF689, OXSM, KHDC1, PODNL1, SERPINA2, ADAM5, GPR83, CAMKMT, RPL35AP21, RPSAP5, NAALADL1,
GEMIN8, SUGP1, TAMM41, WDR87, IGHV3-23, KRABD4, CLMB, IGHV1OR15-1, RP11-294C11.4, ABHD14A, ASLP1, ARHGAP42P5, NAPSB, CHRNG, RP11-809N15.3, AGMO, IGKV3D-20, FRMD8P1, RINL, RERG, ACSM3, BNIPL, H2BC19P, NAA80, FAM185BP,
LIPC, GPR4, RP13-198D9.4, SCYL1, AC068134.10, ARFGAP2, RBM15, RP11-577H5.1, IGKJ4, ENPP7P8, C20orf204, C19orf44, FGD2, ZNF408, CRACR2B, GLE1, OCLM, MS4A1, RPL7L1P10, PIDD1, SNTG1, CRIPTO, IGKJ3, RBM11, DGKG,
RPL9P25, ZNF586, NT5C1B, PMS2P11, IGHJ3P, TRBJ2-6, TFAP2E, RP11-1036F1.1, PIAS4, PTPRCAP, ARL14EP, GALNT15, RP11-98L12.2, RP11-321E2.2, CACNA1I, RP4-758J24.4, RIPOR2, RP11-347H15.3, GS1-388B5.6, FDPSP3, BUB1P1, MYCLP2, RP11-655M14.14, AC091813.2, DYNLL1P4
